Organism: Rattus norvegicus
Source: Rat Genome Database disease ontology annotations
Evidence codes: ISO sequence orthology

Genes annotated directly (1):
- Pex14 (peroxisomal biogenesis factor 14): ISO from OMIM; ISO from ClinVar PMID:25741868

Disease: peroxisome biogenesis disorder 13A
A Zellweger syndrome that has material basis in homozygous mutation in the PEX14 gene on chromosome 1p36.
Identifier: DOID:0080487
Synonyms: PBD13A; peroxisome biogenesis disorder 13A (Zellweger); PEX14-RELATED CONDITION
Parent terms: is a peroxisomal biogenesis disorder; is a Zellweger syndrome
